GTPL21
Homo sapiens, DSigDB

Evidence: PubChem bioassay activity

Targets (9):
- HTR1B (5-hydroxytryptamine receptor 1B)
- HTR1E (5-hydroxytryptamine receptor 1E)
- HTR1A (5-hydroxytryptamine receptor 1A)
- HTR2C (5-hydroxytryptamine receptor 2C)
- HTR1D (5-hydroxytryptamine receptor 1D)
- HTR1F (5-hydroxytryptamine receptor 1F)
- HTR2B (5-hydroxytryptamine receptor 2B)
- HTR2A (5-hydroxytryptamine receptor 2A)
- HTR7 (5-hydroxytryptamine receptor 7)
